neuromuscular process
Xenopus tropicalis, Gene Ontology annotations

Any process pertaining to the functions of the nervous and muscular systems of an organism.

Identifier: GO:0050905
Synonyms: neuromotor process; neuromuscular physiological process
Parent terms: is a nervous system process
Child terms with annotated genes: startle response (1); musculoskeletal movement (16); neuromuscular process controlling balance (4)
Aspect: biological process
Evidence codes: ISS sequence or structural similarity

Genes annotated directly (1):
- agtpbp1 (ATP/GTP binding carboxypeptidase 1): acts upstream of or within, ISS

Further genes annotated to more specific terms (21):
chrna1, chrnb1, chrnd, chrne, chrng, impdh2, pcdh15, stac, stac2, stac3, synm, tcap, tnni1, tnni1.2, tnni2, tnni3, tnnt1, tnnt3, trrap, ush1c, ush1g
